Curated Gene Ontology annotations of one organism
Evidence codes: ISS sequence or structural similarity

mitochondrial inner membrane (cellular component, GO:0005743)
- MT-CYB (Cytochrome b): located in, ISS

Organism: Myotis macrotarsus
